Organism: Homo sapiens
Source: Probes & Drugs

Targets (5):
- CA1 (carbonic anhydrase 1): biochemical pActivity 5.25
- CA2 (carbonic anhydrase 2): inhibitor; covalent; biochemical pActivity 5.09
- CAN2: biochemical pActivity 6.76
- LARS1 (leucyl-tRNA synthetase 1): biochemical pActivity 4.67
- NCE103: biochemical pActivity 6.58

Compound: BENZOXABOROLE
